GO term: negative regulation of myeloid cell differentiation
Species: Xenopus tropicalis
Database: Gene Ontology annotations
Description: Any process that stops, prevents, or reduces the frequency, rate or extent of myeloid cell differentiation.
Identifier: GO:0045638
Synonyms: down regulation of myeloid cell differentiation; down-regulation of myeloid cell differentiation; downregulation of myeloid cell differentiation
Parent terms: is a negative regulation of cell differentiation; is a regulation of myeloid cell differentiation
Regulates: negatively regulates myeloid cell differentiation
Child terms with annotated genes: negative regulation of myeloid leukocyte differentiation (5); negative regulation of megakaryocyte differentiation (1)
Aspect: biological process
Evidence codes: ISS sequence or structural similarity

Genes annotated directly (1):
- ctr9 (CTR9 homolog, Paf1/RNA polymerase II complex component): acts upstream of or within, ISS

Further genes annotated to more specific terms (6):
- tmem178a (transmembrane protein 178A)
- gpr137b (G protein-coupled receptor 137B)
- inpp5d (inositol polyphosphate-5-phosphatase D)
- fbn1 (fibrillin 1)
- fbxw7 (F-box and WD repeat domain containing 7)
- prmt1 (protein arginine methyltransferase 1)
